Organism: Homo sapiens
Source: miEAA, miRTarBase mature

microRNAs (1):
- hsa-miR-544a

microRNA set: XAB2
